# decreased susceptibility to parasitic infection induced morbidity/mortality

Organism: Mus musculus
Source: Mouse Genome Informatics, Mammalian Phenotype annotations of single-gene genotypes

decreased likelihood that an organism will display the expected moribund state caused by a parasitic invasion or from components of or toxins produced by parasites

Genes whose perturbation gives this phenotype (16):
- Il6ra (interleukin 6 receptor, alpha): Il6ra<tm1.2Jcbr>/Il6ra<tm1.2Jcbr> PMID:22467660
- Mrc1 (mannose receptor, C type 1): Mrc1<tm1Mnz>/Mrc1<tm1Mnz> PMID:23319563
- Ank1 (ankyrin 1, erythroid): Ank1<MRI23420>/Ank1<+> PMID:22723917
- Jak3 (Janus kinase 3): Jak3<M1Pgrs>/Jak3<M1Pgrs> PMID:22363534; Jak3<M1Pgrs>/Jak3<+> PMID:22363534; Jak3<M1Pgrs>/Jak3<tm1Ljb> PMID:22363534
- Pklr (pyruvate kinase liver and red blood cell): Pklr<char4>/Pklr<char4> PMID:17466543; Pklr<slc>/Pklr<slc> PMID:17466543
- carmelo: carmelo/carmelo PMID:23594960
- Il13 (interleukin 13): Il13<tm2Anjm>/Il13<tm2Anjm> PMID:10679097
- Rtp4 (receptor transporter protein 4): Rtp4<em#Xzs>/Rtp4<em#Xzs> PMID:32709745
- Nkg7 (natural killer cell group 7 sequence): Nkg7<tm1.1(KOMP)Vlcg>/Nkg7<tm1.1(KOMP)Vlcg> PMID:32839608
- Usp15 (ubiquitin specific peptidase 15): Usp15<L749R>/Usp15<L749R> PMID:27721430; Usp15<L749R>/Usp15<+> PMID:27721430; Usp15<tm1Pgrs>/Usp15<tm1Pgrs> PMID:27721430; 1 more
- Rnf123 (ring finger protein 123): Rnf123<em1Nmea>/Rnf123<em1Nmea> PMID:35063657; Rnf123<em2Nmea>/Rnf123<em2Nmea> PMID:35063657
- Ccdc88b (coiled-coil domain containing 88B): Ccdc88b<m1Pgrs>/Ccdc88b<m1Pgrs> PMID:25403443
- Trim25 (tripartite motif-containing 25): Trim25<tm1Mura>/Trim25<tm1Mura> PMID:27721430
- Icam1 (intercellular adhesion molecule 1): Icam1<tm1Bay>/Icam1<tm1Bay> PMID:12769195
- Ifng (interferon gamma): Ifng<tm1Ts>/Ifng<tm1Ts> PMID:22723523
- Bpgm (2,3-bisphosphoglycerate mutase): Bpgm<m1Pgrs>/Bpgm<m1Pgrs> PMID:32966787

Identifier: MP:0010751
Synonyms: decreased sensitivity to parasitic infection induced morbidity/mortality; decreased susceptibility to parasite infection induced morbidity/mortality; increased resistance to parasitic infection induced morbidity/mortality
Parent terms: is a decreased susceptibility to parasitic infection; is a decreased susceptibility to infection induced morbidity/mortality
